Organism: Homo sapiens
Source: Harmonizome dataset GO Biological Process Annotations
Set type: biological process
Association: gene-biological process associations from curated gene annotations
Measurement: association by literature curation

Genes (14):
- BMP4 (bone morphogenetic protein 4)
- DLG1 (discs large MAGUK scaffold protein 1)
- ENG (endoglin)
- FOXP2 (forkhead box P2)
- IHH (Indian hedgehog signaling molecule)
- ITGA8 (integrin subunit alpha 8)
- NF1 (neurofibromin 1)
- OSR1 (odd-skipped related transcription factor 1)
- PDGFRB (platelet derived growth factor receptor beta)
- PKD2 (polycystin 2, transient receptor potential cation channel)
- STRA6 (signaling receptor and transporter of retinol STRA6)
- TIPARP (TCDD inducible poly(ADP-ribose) polymerase)
- TP63 (tumor protein p63)
- ZFAND5 (zinc finger AN1-type containing 5)

Gene set: smooth muscle tissue development
The process whose specific outcome is the progression of smooth muscle over time, from its formation to the mature structure. (Gene Ontology, GO_0048745)
Link: http://amigo.geneontology.org/amigo/term/GO:0048745
